LINC02850
Homo sapiens, Enrichr library lncHUB lncRNA Co-Expression

Set type: genes whose expression correlates most with the named gene across public RNA-seq samples
Resource: https://amp.pharm.mssm.edu/lnchub/

Genes (100):
- ATOX1 (antioxidant 1 copper chaperone)
- ATP5ME (ATP synthase membrane subunit e)
- AURKAIP1 (aurora kinase A interacting protein 1)
- C11orf98 (chromosome 11 open reading frame 98)
- CCDC175 (coiled-coil domain containing 175)
- CCDC192 (coiled-coil domain containing 192)
- CCDC73 (coiled-coil domain containing 73)
- CCS (copper chaperone for superoxide dismutase)
- CDY1 (chromodomain Y-linked 1)
- CDY1B (chromodomain Y-linked 1B)
- CDY2A (chromodomain Y-linked 2A)
- CHCHD1 (coiled-coil-helix-coiled-coil-helix domain containing 1)
- CHMP4A (charged multivesicular body protein 4A)
- CLDN22 (claudin 22)
- COMMD6 (COMM domain containing 6)
- COX14 (cytochrome c oxidase assembly factor COX14)
- CREB3L1 (cAMP responsive element binding protein 3 like 1)
- DAOA (D-amino acid oxidase activator)
- DES (desmin)
- DGKZ (diacylglycerol kinase zeta)
- DNLZ (DNL-type zinc finger)
- DPP10 (dipeptidyl peptidase like 10)
- EDF1 (endothelial differentiation related factor 1)
- EIF3M (eukaryotic translation initiation factor 3 subunit M)
- EMC9 (ER membrane protein complex subunit 9)
- FAM174C (family with sequence similarity 174 member C)
- FAM186A (family with sequence similarity 186 member A)
- FASTK (Fas activated serine/threonine kinase)
- FSCN3 (fascin actin-bundling protein 3)
- GJE1 (gap junction protein epsilon 1)
- IGFLR1 (IGF like family receptor 1)
- JOSD2 (Josephin domain containing 2)
- KRTAP4-16 (keratin associated protein 4-16)
- LRTM3 (leucine rich repeat transmembrane protein 3)
- MAFA (MAF bZIP transcription factor A)
- MBLAC1 (metallo-beta-lactamase domain containing 1)
- MGAT4D (MGAT4 family member D)
- MGMT (O-6-methylguanine-DNA methyltransferase)
- MOB2 (MOB kinase activator 2)
- MPND (MPN domain containing)
- MRPL20 (mitochondrial ribosomal protein L20)
- MRPL52 (mitochondrial ribosomal protein L52)
- MYL5 (myosin light chain 5)
- NDUFAF8 (NADH:ubiquinone oxidoreductase complex assembly factor 8)
- NDUFB1 (NADH:ubiquinone oxidoreductase subunit B1)
- NDUFS8 (NADH:ubiquinone oxidoreductase core subunit S8)
- NEBL (nebulette)
- OR10G6 (olfactory receptor family 10 subfamily G member 6)
- OR10X1 (olfactory receptor family 10 subfamily X member 1)
- OR10Z1 (olfactory receptor family 10 subfamily Z member 1)
- OR12D3 (olfactory receptor family 12 subfamily D member 3)
- OR1S2 (olfactory receptor family 1 subfamily S member 2)
- OR2AP1 (olfactory receptor family 2 subfamily AP member 1)
- OR2B3 (olfactory receptor family 2 subfamily B member 3)
- OR2J1 (olfactory receptor family 2 subfamily J member 1)
- OR2J2 (olfactory receptor family 2 subfamily J member 2)
- OR2T1 (olfactory receptor family 2 subfamily T member 1)
- OR2W1 (olfactory receptor family 2 subfamily W member 1)
- OR4A5 (olfactory receptor family 4 subfamily A member 5)
- OR4C13 (olfactory receptor family 4 subfamily C member 13)
- OR4C16 (olfactory receptor family 4 subfamily C member 16)
- OR4C46 (olfactory receptor family 4 subfamily C member 46)
- OR4K13 (olfactory receptor family 4 subfamily K member 13)
- OR4K14 (olfactory receptor family 4 subfamily K member 14)
- OR4K5 (olfactory receptor family 4 subfamily K member 5)
- OR4M1 (olfactory receptor family 4 subfamily M member 1)
- OR4X1 (olfactory receptor family 4 subfamily X member 1)
- OR51A7 (olfactory receptor family 51 subfamily A member 7)
- OR52B4 (olfactory receptor family 52 subfamily B member 4)
- OR5AR1 (olfactory receptor family 5 subfamily AR member 1)
- OR5B3 (olfactory receptor family 5 subfamily B member 3)
- OR5D13 (olfactory receptor family 5 subfamily D member 13)
- OR5D14 (olfactory receptor family 5 subfamily D member 14)
- OR5K3 (olfactory receptor family 5 subfamily K member 3)
- OR5K4 (olfactory receptor family 5 subfamily K member 4)
- OR5L1 (olfactory receptor family 5 subfamily L member 1)
- OR5L2 (olfactory receptor family 5 subfamily L member 2)
- OR6B1 (olfactory receptor family 6 subfamily B member 1)
- OR6C76 (olfactory receptor family 6 subfamily C member 76)
- OR6K2 (olfactory receptor family 6 subfamily K member 2)
- OR6K6 (olfactory receptor family 6 subfamily K member 6)
- OR8I2 (olfactory receptor family 8 subfamily I member 2)
- OR8J1 (olfactory receptor family 8 subfamily J member 1)
- OR8J3 (olfactory receptor family 8 subfamily J member 3)
- OR8K1 (olfactory receptor family 8 subfamily K member 1)
- OR9Q2 (olfactory receptor family 9 subfamily Q member 2)
- PAPOLB (poly(A) polymerase beta)
- PCSK1 (proprotein convertase subtilisin/kexin type 1)
- PLA2G2F (phospholipase A2 group IIF)
- PTGDS (prostaglandin D2 synthase)
- RPLP2 (ribosomal protein lateral stalk subunit P2)
- SIL1 (SIL1 nucleotide exchange factor)
- SLC36A3 (solute carrier family 36 member 3)
- SMIM26 (small integral membrane protein 26)
- TAAR2 (trace amine associated receptor 2)
- TMCO5A (transmembrane and coiled-coil domains 5A)
- TRIM64C (tripartite motif containing 64C)
- USP17L15 (ubiquitin specific peptidase 17 like family member 15)
- USP17L22 (ubiquitin specific peptidase 17 like family member 22)
- ZIM3 (zinc finger imprinted 3)
